regulation of ATF6-mediated unfolded protein response (GO:1903891)
Homo sapiens, miEAA, GO Annotations indirect mature

microRNAs (42):
- hsa-miR-627-3p
- hsa-miR-6832-3p
- hsa-miR-4768-5p
- hsa-miR-1180-5p
- hsa-miR-548x-3p
- hsa-miR-4773
- hsa-miR-548aj-3p
- hsa-miR-495-3p
- hsa-miR-3121-3p
- hsa-miR-668-3p
- hsa-miR-6845-3p
- hsa-miR-384
- hsa-miR-3529-5p
- hsa-miR-379-5p
- hsa-miR-335-5p
- hsa-miR-4650-3p
- hsa-miR-548ae-3p
- hsa-miR-4729
- hsa-miR-4482-5p
- hsa-miR-584-5p
- hsa-miR-6873-3p
- hsa-miR-93-3p
- hsa-miR-548j-3p
- hsa-miR-5582-3p
- hsa-miR-548aq-3p
- hsa-miR-3130-5p
- hsa-miR-5688
- hsa-miR-199a-5p
- hsa-miR-597-5p
- hsa-miR-548am-3p
- hsa-miR-6756-3p
- hsa-miR-16-5p
- hsa-miR-7114-3p
- hsa-miR-2053
- hsa-miR-6833-3p
- hsa-miR-3127-3p
- hsa-miR-545-3p
- hsa-miR-4451
- hsa-miR-5579-5p
- hsa-miR-30a-5p
- hsa-miR-548ah-3p
- hsa-miR-5589-3p
